Organism: Homo sapiens
Source: Gene Ontology annotations
Aspect: biological process
Evidence codes: IEA electronic annotation; ISS sequence or structural similarity

Genes annotated directly (2):
- RILPL1 (Rab interacting lysosomal protein like 1): involved in, ISS; IEA
- RILPL2 (Rab interacting lysosomal protein like 2): involved in, ISS; IEA

GO term: protein transport from ciliary membrane to plasma membrane
The directed movement of protein from ciliary membrane to plasma membrane.
Identifier: GO:1903445
Parent terms: is a protein transport within lipid bilayer; is a establishment of protein localization to plasma membrane; is a protein localization to plasma membrane
